Organism: Homo sapiens
Source: miEAA, GO Annotations indirect mature

microRNAs (75):
hsa-miR-181a-5p hsa-miR-3619-3p hsa-miR-335-5p hsa-miR-6779-5p hsa-miR-4690-3p hsa-miR-98-5p hsa-miR-6788-5p hsa-let-7e-5p hsa-miR-6807-5p hsa-miR-29a-3p hsa-miR-2467-5p hsa-miR-4699-5p hsa-miR-6086 hsa-miR-30c-1-3p hsa-miR-3152-5p hsa-miR-4500 hsa-miR-625-5p hsa-let-7d-5p hsa-miR-3122 hsa-miR-4284 hsa-let-7g-5p hsa-miR-4458 hsa-let-7d-3p hsa-miR-550b-2-5p hsa-miR-6516-5p
hsa-miR-665 hsa-miR-3913-5p hsa-miR-377-5p hsa-miR-6778-5p hsa-miR-30b-3p hsa-miR-383-3p hsa-miR-3689c hsa-miR-383-5p hsa-miR-887-5p hsa-miR-1197 hsa-miR-6840-3p hsa-miR-6785-5p hsa-miR-7977 hsa-miR-450a-1-3p hsa-miR-4761-5p hsa-miR-130b-3p hsa-miR-16-1-3p hsa-miR-455-3p hsa-miR-26a-5p hsa-miR-6799-5p hsa-let-7c-5p hsa-miR-1273h-5p hsa-miR-6831-5p hsa-miR-545-5p hsa-miR-3689b-3p
hsa-miR-124-3p hsa-let-7b-5p hsa-miR-4451 hsa-miR-6513-5p hsa-miR-7106-5p hsa-let-7f-5p hsa-miR-1258 hsa-miR-3689a-3p hsa-let-7i-5p hsa-miR-1233-5p hsa-miR-6499-3p hsa-let-7a-5p hsa-miR-192-5p hsa-miR-3117-3p hsa-miR-4728-5p hsa-miR-4775 hsa-miR-149-3p hsa-miR-4774-3p hsa-miR-30c-2-3p hsa-miR-6883-5p hsa-miR-1227-3p hsa-miR-4645-3p hsa-miR-3927-3p hsa-miR-5685 hsa-miR-6780a-5p

microRNA set: cellular response to 2,3,7,8-tetrachlorodibenzodioxine (GO:1904613)
